# regulation of phospholipase C activity (GO:1900274)

Organism: Homo sapiens
Source: miEAA, GO Annotations indirect mature

microRNAs (18):
- hsa-miR-125b-5p
- hsa-miR-21-5p
- hsa-miR-29a-3p
- hsa-miR-3161
- hsa-miR-3180-5p
- hsa-miR-335-5p
- hsa-miR-4517
- hsa-miR-4524b-3p
- hsa-miR-4645-3p
- hsa-miR-4652-3p
- hsa-miR-4677-3p
- hsa-miR-4679
- hsa-miR-4743-3p
- hsa-miR-488-5p
- hsa-miR-520a-5p
- hsa-miR-525-5p
- hsa-miR-5583-3p
- hsa-miR-599
